B cell activation
Rattus norvegicus, Gene Ontology annotations

The change in morphology and behavior of a mature or immature B cell resulting from exposure to a mitogen, cytokine, chemokine, cellular ligand, or an antigen for which it is specific.

Identifier: GO:0042113
Synonyms: B lymphocyte activation; B-cell activation; B-lymphocyte activation
Parent terms: is a lymphocyte activation
Child terms with annotated genes: B cell activation involved in immune response (70); B cell differentiation (134); B cell proliferation (34)
Aspect: biological process
Evidence codes: IBA biological aspect of ancestor; IEA electronic annotation; IMP mutant phenotype; ISO sequence orthology; ISS sequence or structural similarity; TAS traceable author statement

Genes annotated directly (13):
- Btk (Bruton tyrosine kinase): involved in, IEA
- Cd22 (CD22 molecule): involved in, IBA; IEA; ISO
- Cd40 (CD40 molecule): acts upstream of or within, ISO | involved in, IMP PMID:27692815; IEA; IBA
- Cd86 (CD86 molecule): acts upstream of or within, ISO | involved in, ISO
- Cxcr5 (C-X-C motif chemokine receptor 5): involved in, IEA
- Hdac7 (histone deacetylase 7): involved in, TAS PMID:12711221
- Lat2 (linker for activation of T cells family, member 2): involved in, IEA; IBA; ISO
- Malt1 (MALT1 paracaspase): acts upstream of or within, ISO | involved in, IBA
- Phb1 (prohibitin 1): involved in, ISS; IEA; ISO
- Phb2 (prohibitin 2): involved in, ISS; ISO
- Pik3cd (phosphatidylinositol-4,5-bisphosphate 3-kinase, catalytic subunit delta): acts upstream of or within, ISO | involved in, IEA
- Prkcb (protein kinase C, beta): involved in, ISS; ISO
- Rasgrp1 (RAS guanyl releasing protein 1): involved in, IBA; ISO

Genes annotated directly: acts upstream of or within, ISO (6):
- Pfdn1 (prefoldin subunit 1)
- Chrna7 (cholinergic receptor nicotinic alpha 7 subunit)
- Chrna4 (cholinergic receptor nicotinic alpha 4 subunit)
- Chrnb2 (cholinergic receptor nicotinic beta 2 subunit)
- Cmtm7 (CKLF-like MARVEL transmembrane domain containing 7)
- Txlna (taxilin alpha)

Genes annotated directly: involved in, ISO (7):
C3, Cr2, Fcrl5, Hspd1, Lax1, Mir19a, Plcg2

Genes annotated directly: involved in, IEA; ISO (5):
- Bank1 (B-cell scaffold protein with ankyrin repeats 1)
- Cd79a (CD79a molecule)
- Ephb2 (Eph receptor B2)
- Ms4a1 (membrane spanning 4-domains A1)
- Tnfsf13b (TNF superfamily member 13b)

Further genes annotated to more specific terms (165):
Dll1, Cd79b, Ifna4, Ikzf1, Flt3lg, Myb, Bcl6, Il9, Ifnb1, Flt3, Mir18a, Fnip1, Fzd9, Tp53, Ercc1, Mir19b2, Tcf3, Dock10, Sp3, Il9r, Atp11c, Exosc3, Aicda, Ctps1, Zbtb7a,
Abl1, Gon4l, Mir19b1, Msh2, Ada, Plcl2, Onecut1, Pou1f1, Dock11, Yy1, Aqp8, Prkdc, Nhej1, Mir92a2, Slamf8, Zbtb35, Traf3ip2, Rbpj, LOC120103158, Ung, Lyn, Mir17, Jak3, Kit, Fosl2,
Itm2a, Exo1, Il21, Lgals8, Slc39a7, Dclre1c, Cd180, Ifne, Mir20a, Lyl1, Adam17, Rabl3, Bcl2, Tshr, Mef2c, Ntrk1, Cfb, Adam10, Atm, Ptk2b, Ifna4l1, Ep300, Lgals1, Dcaf1, Notch2,
Syvn1, Cd24, Gps2, Lrrc8a, Gimap1, Irf8, Ezh2, Bcl11a, Lfng, Mir92a1, Hhex, Il7r, Bax, Polm, Sanbr, Xrcc4, Vpreb1b, Nbn, Lig4, Enpp1, Zbtb1, Shb, Itfg2, Taok3, Ncaph,
C2, Bak1, Top2b, Batf, Slc25a5, Ccr6, Vpreb1a, Rnf168, Phf14, Nfam1, Ptpn2, Ifna1, Dpp4, Mlh1, St3gal1, Gapt, Card11, Jmjd1c, Foxp1, Stat3, Ptprj, Smc4, Smc2, Dnajb9, Pcyt1a,
Muc19, Ikzf3, Vav1, C10h17orf99, Ptprc, Spi1, Gpr183, Pik3r1, Irf2bp2, Rag1, Ifnk, Rag2, Mir106a, Ifna5, Spib, Il6, Msh6, Rnf8, Exosc6, LOC120103159, Swap70, Prkcd, Bcl3, Adgrg3, Mfng,
Lef1, Cd70, Clcf1, Cd40lg, Pou2f2, Cd19, Tpd52, Nfatc1, Nfkbiz, Cdh17, Pou2af1, Nkx2-3, Cebpg, Hmga1, Tlr4
